Set: PMC2989646__F4
Species: Homo sapiens
Database: Harmonizome dataset PFOCR Pathway Figure Associations 2023
Description: The involvement of zinc metalloproteinases in AB metabolism (Pathway Figure Optical Character Recognition, )
Study: PMC2989646
Link: https://pfocr.wikipathways.org/figures/PMC2989646__F4.html
Set type: pathway

Genes (12):
ACE, ADAM10, ADAM15, ADAM17, ADAM19, ADAM33, ADAM8, ADAM9, APP, ECE1, ECE2, IDE
